# celecoxib pharmacodynamics pathway

Organism: Homo sapiens
Source: Rat Genome Database Pathway Ontology annotations
Evidence codes: EXP inferred from experiment

The pathway of celecoxib-target interaction and of the biochemical or physiological responses to drug. Celecoxib is a selective inhibitor of cyclooxygenase 2 used for the treatment of osteoarthritis and rheumatoid arthritis. Genetic variations can cause differences in the response of the organism to the drug.

Genes annotated directly: EXP from SMPDB (35):
PLA2G4B, CYP2U1, CYP4F8, GPX1, CYP2D6, ALOX12B, LTC4S, ALOX15, ALOX5, PTGES, CYP4F2, PTGS2, CBR1, UGT1A10, PTGIS, PTGS1, PTGDS, GGT1, AKR1C3, ADH1B, CYP2B6, LTA4H, CYP3A4, ALOX15B, CYP2C9,
CYP4F3, ALOX12, TBXAS1, ADH1A, CYP2E1, CYP4A11, CYP2C8, PRXL2B, CYP2J2, EPHX2

Identifier: PW:0000763
Parent terms: is a celecoxib drug pathway
